Disease: congenital myopathy 10B
Species: Homo sapiens
Database: Rat Genome Database disease ontology annotations
Description: A congenital myopathy that is characterized by infantile- or childhood-onset myopathy, areflexia, dysphagia, and respiratory distress that usually requires nocturnal ventilation and that has material basis in homozygous or compound heterozygous mutation in the MEGF10 gene on chromosome 5q23. Biallelic mutation in the MEGF10 gene also causes a more severe congenital myopathy with overlapping features.
Identifier: DOID:0081345
Synonyms: CMYO10B; CMYP10B; congenital myopathy 10B, mild variant; myopathy, areflexia, respiratory distress, and dysphagia, early-onset, mild variant
Parent terms: is a autosomal recessive disease; is a congenital myopathy
Evidence codes: IAGP association of genotype and phenotype

Genes annotated directly (1):
- MEGF10 (multiple EGF like domains 10): IAGP from ClinVar; IAGP from OMIM; IAGP from ClinVar PMID:22371254; 1 more
